Gene list: Driver genes in MBL
Species: Homo sapiens
Database: IntOGen compendium of mutational cancer drivers
Parent terms: is a Cancer driver genes, all tumour types

Drivers (50):
- ARID1A (AT-rich interaction domain 1A): loss of function, (1% of 148 samples, OTHER_WGS_PBCA_DE_MB); (10% of 21 samples, PEDCBIOP_WXS_MBL_WNT_PRY)
- ARID1B (AT-rich interaction domain 1B): loss of function, (2% of 148 samples, OTHER_WGS_PBCA_DE_MB)
- ARID2 (AT-rich interaction domain 2): loss of function, (2% of 148 samples, OTHER_WGS_PBCA_DE_MB); (10% of 21 samples, PEDCBIOP_WXS_MBL_WNT_PRY)
- ASXL1 (ASXL transcriptional regulator 1): loss of function, (5% of 41 samples, PEDCBIOP_WXS_MBL_SHH_PRY)
- BCOR (BCL6 corepressor): loss of function, (2% of 141 samples, PCAWG_WGS_CNS_MEDULLO); (5% of 41 samples, PEDCBIOP_WXS_MBL_SHH_PRY)
- BRCA2 (BRCA2 DNA repair associated): activating, (2% of 97 samples, PEDCBIOP_WXS_MBL_GP4_PRY)
- CCAR1 (cell division cycle and apoptosis regulator 1): loss of function, (5% of 41 samples, PEDCBIOP_WXS_MBL_SHH_PRY)
- CHD7 (chromodomain helicase DNA binding protein 7): loss of function, (1% of 148 samples, OTHER_WGS_PBCA_DE_MB)
- CREBBP (CREB binding lysine acetyltransferase): loss of function, (3% of 141 samples, PCAWG_WGS_CNS_MEDULLO) | activating, (5% of 41 samples, PEDCBIOP_WXS_MBL_SHH_PRY)
- CTNNB1 (catenin beta 1): activating, (11% of 38 samples, STJUDE_WGS_D_MB_2018); (2% of 141 samples, PCAWG_WGS_CNS_MEDULLO); 3 more
- DDX3X (DEAD-box helicase 3 X-linked): activating, (11% of 38 samples, STJUDE_WGS_D_MB_2018); (11% of 141 samples, PCAWG_WGS_CNS_MEDULLO); 4 more
- DDX6 (DEAD-box helicase 6): activating, (2% of 97 samples, PEDCBIOP_WXS_MBL_GP4_PRY)
- EP300 (EP300 lysine acetyltransferase): activating, (2% of 92 samples, PEDCBIOP_WXS_MBL_BROAD_2012)
- FAM174B (family with sequence similarity 174 member B): activating, (3% of 148 samples, OTHER_WGS_PBCA_DE_MB)
- FAT1 (FAT atypical cadherin 1): activating, (1% of 148 samples, OTHER_WGS_PBCA_DE_MB)
- FBXW7 (F-box and WD repeat domain containing 7): loss of function, (2% of 141 samples, PCAWG_WGS_CNS_MEDULLO); (1% of 148 samples, OTHER_WGS_PBCA_DE_MB); 1 more
- FOXO3 (forkhead box O3): activating, (1% of 148 samples, OTHER_WGS_PBCA_DE_MB)
- GNAS (GNAS complex locus): activating, (2% of 92 samples, PEDCBIOP_WXS_MBL_BROAD_2012)
- HIP1 (huntingtin interacting protein 1): loss of function, (1% of 148 samples, OTHER_WGS_PBCA_DE_MB)
- IDH1 (isocitrate dehydrogenase (NADP(+)) 1): activating, (1% of 141 samples, PCAWG_WGS_CNS_MEDULLO); (1% of 148 samples, OTHER_WGS_PBCA_DE_MB)
- KAT6B (lysine acetyltransferase 6B): loss of function, (5% of 41 samples, PEDCBIOP_WXS_MBL_SHH_PRY)
- KDM3B (lysine demethylase 3B): loss of function, (2% of 148 samples, OTHER_WGS_PBCA_DE_MB)
- KDM6A (lysine demethylase 6A): activating, (8% of 38 samples, STJUDE_WGS_D_MB_2018); (3% of 92 samples, PEDCBIOP_WXS_MBL_BROAD_2012) | loss of function, (4% of 141 samples, PCAWG_WGS_CNS_MEDULLO); (1% of 148 samples, OTHER_WGS_PBCA_DE_MB); 1 more
- KMT2C (lysine methyltransferase 2C): loss of function, (5% of 141 samples, PCAWG_WGS_CNS_MEDULLO); (3% of 148 samples, OTHER_WGS_PBCA_DE_MB); 2 more | activating, (3% of 58 samples, PEDCBIOP_WXS_MBL_GP3_PRY); (3% of 92 samples, PEDCBIOP_WXS_MBL_BROAD_2012)
- KMT2D (lysine methyltransferase 2D): loss of function, (6% of 141 samples, PCAWG_WGS_CNS_MEDULLO); (5% of 148 samples, OTHER_WGS_PBCA_DE_MB); 4 more
- LDB1 (LIM domain binding 1): loss of function, (3% of 141 samples, PCAWG_WGS_CNS_MEDULLO); (7% of 41 samples, PEDCBIOP_WXS_MBL_SHH_PRY)
- LRP1B (LDL receptor related protein 1B): activating, (2% of 92 samples, PEDCBIOP_WXS_MBL_BROAD_2012)
- MAX (MYC associated transcriptional regulator X): activating, (1% of 148 samples, OTHER_WGS_PBCA_DE_MB)
- MYCN (MYCN proto-oncogene, bHLH transcription factor): activating, (2% of 148 samples, OTHER_WGS_PBCA_DE_MB); (2% of 97 samples, PEDCBIOP_WXS_MBL_GP4_PRY)
- NCOR1 (nuclear receptor corepressor 1): activating, (5% of 38 samples, STJUDE_WGS_D_MB_2018)
- NOTCH1 (notch receptor 1): activating, (3% of 97 samples, PEDCBIOP_WXS_MBL_GP4_PRY)
- NTRK2 (neurotrophic receptor tyrosine kinase 2): activating, (5% of 41 samples, PEDCBIOP_WXS_MBL_SHH_PRY)
- PIK3CA (phosphatidylinositol-4,5-bisphosphate 3-kinase catalytic subunit alpha): activating, (3% of 141 samples, PCAWG_WGS_CNS_MEDULLO); (3% of 148 samples, OTHER_WGS_PBCA_DE_MB); 1 more
- PRKAR1A (protein kinase cAMP-dependent type I regulatory subunit alpha): activating, (3% of 141 samples, PCAWG_WGS_CNS_MEDULLO) | loss of function, (2% of 148 samples, OTHER_WGS_PBCA_DE_MB)
- PTCH1 (patched 1): loss of function, (11% of 141 samples, PCAWG_WGS_CNS_MEDULLO); (5% of 148 samples, OTHER_WGS_PBCA_DE_MB); 1 more | ambiguous mode, (3% of 92 samples, PEDCBIOP_WXS_MBL_BROAD_2012)
- PTEN (phosphatase and tensin homolog): activating, (5% of 41 samples, PEDCBIOP_WXS_MBL_SHH_PRY)
- RNF213 (ring finger protein 213): activating, (3% of 97 samples, PEDCBIOP_WXS_MBL_GP4_PRY)
- SF3B1 (splicing factor 3b subunit 1): activating, (5% of 38 samples, STJUDE_WGS_D_MB_2018)
- SMARCA4 (SWI/SNF related BAF chromatin remodeling complex subunit ATPase 4): activating, (4% of 141 samples, PCAWG_WGS_CNS_MEDULLO); (14% of 21 samples, PEDCBIOP_WXS_MBL_WNT_PRY); 2 more | loss of function, (4% of 148 samples, OTHER_WGS_PBCA_DE_MB)
- SMARCB1 (SWI/SNF related BAF chromatin remodeling complex subunit B1): activating, (1% of 148 samples, OTHER_WGS_PBCA_DE_MB)
- SMO (smoothened, frizzled class receptor): activating, (5% of 141 samples, PCAWG_WGS_CNS_MEDULLO); (1% of 148 samples, OTHER_WGS_PBCA_DE_MB); 1 more
- STAG2 (STAG2 cohesin complex component): loss of function, (1% of 148 samples, OTHER_WGS_PBCA_DE_MB); (2% of 92 samples, PEDCBIOP_WXS_MBL_BROAD_2012)
- TCF4 (transcription factor 4): loss of function, (3% of 141 samples, PCAWG_WGS_CNS_MEDULLO)
- TET1 (tet methylcytosine dioxygenase 1): loss of function, (1% of 141 samples, PCAWG_WGS_CNS_MEDULLO)
- TP53 (tumor protein p53): activating, (5% of 148 samples, OTHER_WGS_PBCA_DE_MB); (5% of 41 samples, PEDCBIOP_WXS_MBL_SHH_PRY); 1 more
- TPR (translocated promoter region, nuclear basket protein): loss of function, (2% of 148 samples, OTHER_WGS_PBCA_DE_MB)
- TRIM33 (tripartite motif containing 33): loss of function, (1% of 141 samples, PCAWG_WGS_CNS_MEDULLO); (2% of 97 samples, PEDCBIOP_WXS_MBL_GP4_PRY)
- WAS (WASP actin nucleation promoting factor): activating, (2% of 92 samples, PEDCBIOP_WXS_MBL_BROAD_2012)
- ZMYM3 (zinc finger MYM-type containing 3): loss of function, (5% of 38 samples, STJUDE_WGS_D_MB_2018) | activating, (3% of 97 samples, PEDCBIOP_WXS_MBL_GP4_PRY)
- ZNF274 (zinc finger protein 274): activating, (10% of 21 samples, PEDCBIOP_WXS_MBL_WNT_PRY)
